cardiomyopathy, dilated, 2j
Homo sapiens, GenCC gene-disease validity submissions

Identifier: MONDO:0957984

Genes (1):
- FLII (FLII actin remodeling protein): limited (autosomal recessive, Ambry Genetics); moderate (autosomal recessive, ClinGen) PMID:9177775 PMID:32870709; strong (autosomal recessive, PanelApp Australia) PMID:11971982 PMID:32870709
